Transcription factor: NEUROD1 (neuronal differentiation 1)
Species: Homo sapiens
Database: ChEA3 tissue library, retina
Content: genes co-expressed with the factor in samples of this tissue

Co-expressed genes (300):
TRIM9, CCDC181, MMD2, GPBP1, CILK1, ANKRD33B, ARL6, RIMBP2, ZBTB18, BTBD8, TRAK1, VPS36, COX20, MARCHF1, RALGPS2, GLCCI1, EPB41, EML1, ZNF510, GDAP1, CELF6, CNGA3, HEY2, MSI1, SMIM13,
CCNG2, KAT2B, CERKL, ARMC8, KLHDC2, SRRM4, PDIK1L, RHOT1, KDM5B, TRIB2, CDHR1, PCBP4, MRLN, NCOA2, PPFIA2, AGAP1, LHX4, COA5, PRKACB, RHBDL3, TOX3, KCNK3, ZNF34, VEZF1, CLASP2,
CXXC4, NRCAM, YTHDC1, SCG3, KMT5B, EGFLAM, PCARE, ORMDL1, KMT2E, NLK, CTBP2, RGS16, EPB41L2, MYT1, ZNF33A, FAM161A, DCAF8, ZDHHC17, SLC1A7, ZNF502, WAC, SESN1, KAT6A, MXI1, FAM184A,
WASF3, SLC35F1, TMEM244, GSE1, EPB41L5, STXBP5L, AFF2, CADPS, BTRC, EPC2, CACNA2D2, DCAF17, SYT1, ZNF488, GABRR3, DOP1A, GPM6A, SLC12A6, SLAIN1, SEMA5B, TOP2B, ESRRG, CADM1, RLF, NEUROD4,
H3-3B, KLHDC8A, BRSK2, ZNF385B, GNB3, LATS1, RCBTB1, PRPF38A, DIRAS2, FAM219B, TTC8, PPP1R21, UNCX, FAM234B, ZNF879, LRRC37BP1, FAM168A, PCDHAC2, KDR, IGSF9, ASNSD1, EPM2AIP1, RCOR3, AGO4, IFT88,
MATR3, RXRG, EPHA3, FBXO3, SYT6, KCNAB3, GKAP1, ZNF30, PHYHIPL, OTX2, ARID3B, RASGEF1B, RP11-213G2.3, PAIP2, TAFA4, TRIM52, NSG2, PRKRA, NTNG2, ZCCHC10, RUFY3, PLCL2, BMI1, USP42, MSL2,
ZNF354C, AFTPH, FABP7, MAOA, GRM6, MLLT10, GABRB3, RORA, PTPN13, RCVRN, IQCB1, AASDH, SETD2, EPC1, SVOP, GRIK3, ACVR2A, TTC32, IKZF5, CADM3, CCDC191, CTR9, ATP1B2, RD3, KIF1B,
TERF2IP, CBLN1, SLC8A2, RGS8, PIK3R1, FAM89A, PRICKLE2, CHTOP, SSX2IP, PPM1E, MREG, UBXN4, TADA1, KDM3A, CLK4, PPM1A, GRAMD1B, PRKAR2B, MARK1, DNAJC12, BCLAF1, NCAM1, ZNF608, HEYL, PROM1,
ZNF654, NCOA1, FGF17, CELF4, ADARB1, ASIC4, MAP2, CAMKK1, FAN1, DISP3, NPRL2, GRAMD1C, BMAL1, CNOT6L, ZBED5, RBM33, KBTBD2, MACO1, GABBR2, CNTNAP2, BRAF, SECISBP2, JMY, DNAJC27, MAP3K13,
SLC6A17, GTF2I, ZHX1, RBM6, PPP1R3E, CRBN, MPPED2, DPF3, HMGN1, ARB2A, GPM6B, UBA5, TRIM2, BHLHE22, PCDHA3, NOL4, CNOT7, PROX1, PEA15, TSLIG2, NUDT3, ADCY1, PAN3, HMGN3, RP11-327P2.7,
BTAF1, DLG2, ARID4B, SUPT7L, SF3B1, PWWP2A, HEATR5B, ARL14EP, SCN3B, TBC1D24, SLC25A27, ZNF253, IMPG2, BBS4, ZSWIM5, FOXO3, PRPSAP2, ATP2B1, RAD21, BEND5, KAT6B, CTCF, NKAPD1, TFAMP1, CECR2,
SLC36A4, RSRC2, CLMN, TXNDC16, CH17-472G23.4, KCTD6, SEC24B, DMXL2, PLCXD2, FAM8A1, ZNF883, LGI4, LSM11, UBA3, UBN2, VXN, CASTOR3P, USPL1, RBBP6, CRB1, RAB28, RNF146, CLASP1, ZNF302, PRDM1
